nuclear-transcribed mRNA catabolic process
Bos taurus, Gene Ontology annotations

The chemical reactions and pathways resulting in the breakdown of nuclear-transcribed mRNAs in eukaryotic cells.

Identifier: GO:0000956
Synonyms: nuclear mRNA breakdown; nuclear mRNA catabolism; nuclear mRNA degradation
Parent terms: is a mRNA catabolic process
Child terms with annotated genes: nuclear-transcribed mRNA catabolic process, nonsense-mediated decay (23); nuclear-transcribed mRNA catabolic process, deadenylation-dependent decay (22); nuclear-transcribed mRNA poly(A) tail shortening (11); deadenylation-dependent decapping of nuclear-transcribed mRNA (8); nuclear-transcribed mRNA catabolic process, deadenylation-independent decay (5); nuclear-transcribed mRNA catabolic process, non-stop decay (3); nuclear-transcribed mRNA catabolic process, no-go decay (5); nuclear mRNA surveillance (12); histone mRNA catabolic process (6)
Aspect: biological process
Evidence codes: IBA biological aspect of ancestor; IEA electronic annotation

Genes annotated directly (1):
- XRN1 (5'-3' exoribonuclease 1): involved in, IEA; IBA

Genes annotated directly: involved in, IEA (16):
DDX5, DHX34, DIS3, DIS3L2, EXOSC10, EXOSC4, EXOSC9, LSM1, LSM4, LSM7, NBDY, PNRC1, PNRC2, RC3H1, SKIC3, THRAP3

Genes annotated directly: involved in, IBA (6):
- DXO (decapping exoribonuclease)
- EXOSC2 (exosome component 2)
- EXOSC3 (exosome component 3)
- MRTO4 (MRT4 homolog, ribosome maturation factor)
- NCBP2 (nuclear cap binding protein subunit 2)
- XRN2 (5'-3' exoribonuclease 2)

Further genes annotated to more specific terms (55):
- PABPN1L (PABPN1 like, cytoplasmic)
- PDE12 (phosphodiesterase 12)
- ZFP36L2 (ZFP36 ring finger protein like 2)
- SKIC8 (SKI8 subunit of superkiller complex)
- SAMD4B (sterile alpha motif domain containing 4B)
- EDC4 (enhancer of mRNA decapping 4)
- CNOT7 (CCR4-NOT transcription complex subunit 7)
- PARN (poly(A)-specific ribonuclease)
- TESK1 (testis associated actin remodelling kinase 1)
- CNOT1 (CCR4-NOT transcription complex subunit 1)
- LOC132342969 (regulator of nonsense transcripts 3A-like)
- SMG1 (SMG1 nonsense mediated mRNA decay associated PI3K related kinase)
- ZFP36 (ZFP36 ring finger protein)
- HNRNPM (heterogeneous nuclear ribonucleoprotein M)
- CTIF (cap binding complex dependent translation initiation factor)
- PDE6C (phosphodiesterase 6C)
- PATL1 (PAT1 homolog 1, processing body mRNA decay factor)
- SMG9 (SMG9 nonsense mediated mRNA decay factor)
- TENT2 (terminal nucleotidyltransferase 2)
- UPF2 (UPF2 regulator of nonsense mediated mRNA decay)
- UPF3B (UPF3B regulator of nonsense mediated mRNA decay)
- NCBP1 (nuclear cap binding protein subunit 1)
- A0AAA9RYL9
- EXOSC5 (exosome component 5)
- CNOT3 (CCR4-NOT transcription complex subunit 3)
- MAGOHB (mago homolog B, exon junction complex subunit)
- EIF4A3 (eukaryotic translation initiation factor 4A3)
- UPF1 (UPF1 RNA helicase and ATPase)
- PELO (pelota mRNA surveillance and ribosome rescue factor)
- EIF3E (eukaryotic translation initiation factor 3 subunit E)
- CSDE1 (cold shock domain containing E1)
- PYM1 (PYM homolog 1, exon junction complex associated factor)
- N4BP2 (NEDD4 binding protein 2)
- ANGEL1 (angel homolog 1)
- MAGOH (mago homolog, exon junction complex subunit)
- DCP1A (decapping mRNA 1A)
- DCP2 (decapping mRNA 2)
- UPF3A (UPF3A regulator of nonsense mediated mRNA decay)
- DCP1B (decapping mRNA 1B)
- PAN2 (poly(A) specific ribonuclease subunit PAN2)
- RC3H2 (ring finger and CCCH-type domains 2)
- PAN3 (poly(A) specific ribonuclease subunit PAN3)
- PATL2 (PAT1 homolog 2)
- SMG8 (SMG8 nonsense mediated mRNA decay factor)
- PABPC1L (poly(A) binding protein cytoplasmic 1 like)
- DCPS (decapping enzyme, scavenger)
- HBS1L (HBS1 like translational GTPase)
- MTPAP (mitochondrial poly(A) polymerase)
- CNOT9 (CCR4-NOT transcription complex subunit 9)
- PNLDC1 (PARN like ribonuclease domain containing exonuclease 1)
- EXOSC8 (exosome component 8)
- EDC3 (enhancer of mRNA decapping 3)
- ZCCHC7 (zinc finger CCHC-type containing 7)
- F1MLM3
- SMG6 (SMG6 nonsense mediated mRNA decay factor)
